# decreased osteocyte apoptosis

Organism: Mus musculus
Source: Mouse Genome Informatics, Mammalian Phenotype annotations of single-gene genotypes

reduction in the number of osteocytes undergoing programmed cell death

Genes whose perturbation gives this phenotype (1):
- Sost (sclerostin): Sost<tm1Lhe>/Sost<tm1Lhe> PMID:19419300; Sost<tm1(KOMP)Vlcg>/Sost<tm1(KOMP)Vlcg> PMID:20952383

Identifier: MP:0030480
Synonyms: reduced osteocyte apoptosis
Parent terms: is a decreased osteoblast apoptosis; is a abnormal osteocyte apoptosis
